# Methylmalonate Semialdehyde Dehydrogenase Deficiency

Organism: Mus musculus
Source: SMPDB, Enrichment Map gene sets
Note: members projected from human orthologs

Genes (28):
- Mccc2 (methylcrotonoyl-Coenzyme A carboxylase 2 (beta))
- Acaa2 (acetyl-CoA acyltransferase 2)
- Hsd17b10 (hydroxysteroid (17-beta) dehydrogenase 10)
- Oxct1 (3-oxoacid CoA transferase 1)
- Acadm (acyl-Coenzyme A dehydrogenase, medium chain)
- Pccb (propionyl Coenzyme A carboxylase, beta polypeptide)
- Aox1 (aldehyde oxidase 1)
- Aldh2 (aldehyde dehydrogenase 2, mitochondrial)
- Pcca (propionyl-Coenzyme A carboxylase, alpha polypeptide)
- Dld (dihydrolipoamide dehydrogenase)
- Abat (4-aminobutyrate aminotransferase)
- Acat1 (acetyl-Coenzyme A acetyltransferase 1)
- Acads (acyl-Coenzyme A dehydrogenase, short chain)
- Hmgcl (3-hydroxy-3-methylglutaryl-Coenzyme A lyase)
- Acad8 (acyl-Coenzyme A dehydrogenase family, member 8)
- Dbt (dihydrolipoamide branched chain transacylase E2)
- Bckdha (branched chain ketoacid dehydrogenase E1, alpha polypeptide)
- Bcat1 (branched chain aminotransferase 1, cytosolic)
- Ivd (isovaleryl coenzyme A dehydrogenase)
- Echs1 (enoyl Coenzyme A hydratase, short chain, 1, mitochondrial)
- Bckdhb (branched chain ketoacid dehydrogenase E1, beta polypeptide)
- Aldh6a1 (aldehyde dehydrogenase family 6, subfamily A1)
- Hibadh (3-hydroxyisobutyrate dehydrogenase)
- Hibch (3-hydroxyisobutyryl-Coenzyme A hydrolase)
- Auh (AU RNA binding protein/enoyl-coenzyme A hydratase)
- Hmgcs2 (3-hydroxy-3-methylglutaryl-Coenzyme A synthase 2)
- Acadsb (acyl-Coenzyme A dehydrogenase, short/branched chain)
- Mccc1 (methylcrotonoyl-Coenzyme A carboxylase 1 (alpha))

Identifier: SMP0000384
